Organism: Saccharomyces cerevisiae S288C
Source: Alliance of Genome Resources disease annotations
Evidence codes: IEA electronic annotation

Associated genes (2):
- RHO1 (Rho family GTPase RHO1): implicated via orthology, IEA based on RHOA (Hsa)
- UBA2 (E1 ubiquitin-activating protein UBA2): implicated via orthology, IEA based on UBA2 (Hsa)

Further genes annotated to more specific terms (37):
- BMS1 (GTPase BMS1)
- COQ6 (putative N,N-dimethylaniline monooxygenase COQ6)
- FIG4 (phosphatidylinositol-3,5-bisphosphate 5-phosphatase)
- FUN30 (DNA-dependent ATPase FUN30)
- GPA1 (guanine nucleotide-binding protein subunit alpha)
- GPA2 (guanine nucleotide-binding protein subunit alpha)
- GPI12 (N-acetylglucosaminylphosphatidylinositol deacetylase)
- HDA1 (histone deacetylase HDA1)
- IME2 (protein kinase IME2)
- IRA1 (GTPase-activating protein IRA1)
- IRA2 (Ras GTPase activating protein IRA2)
- MEC1 (protein kinase MEC1)
- MRE11 (MRX complex nuclease subunit)
- PBS2 (mitogen-activated protein kinase kinase PBS2)
- POL30 (proliferating cell nuclear antigen)
- PPX1 (exopolyphosphatase)
- RAD3 (TFIIH/NER complex ATP-dependent 5'-3' DNA helicase subunit RAD3)
- RHB1 (putative GTPase RHB1)
- SAC7 (GTPase-activating protein SAC7)
- SAS3 (histone acetyltransferase)
- SEC12 (Sar family guanine nucleotide exchange factor SEC12)
- SEC9 (Sec9p)
- SFH1 (Sfh1p)
- SNF5 (Snf5p)
- SPO20 (Spo20p)
- SSA1 (Hsp70 family ATPase SSA1)
- SSA2 (Hsp70 family chaperone SSA2)
- SSA3 (Hsp70 family ATPase SSA3)
- SSA4 (Hsp70 family chaperone SSA4)
- STE7 (mitogen-activated protein kinase kinase STE7)
- TEL1 (DNA-binding protein kinase TEL1)
- TOR1 (phosphatidylinositol kinase-related protein kinase TOR1)
- TOR2 (phosphatidylinositol kinase-related protein kinase TOR2)
- TPP1 (polynucleotide 3'-phosphatase)
- UBR1 (E3 ubiquitin-protein ligase UBR1)
- UBR2 (putative ubiquitin-protein ligase UBR2)
- YNK1 (nucleoside diphosphate kinase)

Disease: ectodermal dysplasia
A syndrome characterized by abnormal development in 2 or more ectodermal structures (hair, nails, teeth, and sweat glands) without other systemic findings.
Identifier: DOID:2121
Synonyms: ACC; anhidrotic ectodermal dysplasia; anhidrotic ectodermal dysplasias; anhydrotic ectodermal dysplasia; anhydrotic ectodermal dysplasias; aplasia cutis congenita
Parent terms: is a syndrome; is a Skin Abnormalities; is a Genetic Skin Diseases; is a Multiple Abnormalities
Child terms with annotated genes: cranioectodermal dysplasia (2); cardiofaciocutaneous syndrome (2); Ohdo syndrome (1); Yunis-Varon syndrome (1); EEC syndrome (1); nonsyndromic aplasia cutis congenita (1); BASAN syndrome (1); photosensitive trichothiodystrophy 1 (1); Johanson-Blizzard syndrome (2); Neurocutaneous Syndromes (25)
